positive regulation of transcription by RNA polymerase III
Caenorhabditis elegans, Gene Ontology annotations

Any process that activates or increases the frequency, rate or extent of transcription mediated by RNA polymerase III.

Identifier: GO:0045945
Synonyms: positive regulation of transcription from Pol III promoter; positive regulation of transcription from RNA polymerase III promoter; up regulation of transcription from RNA polymerase III promoter; up-regulation of transcription from RNA polymerase III promoter; upregulation of transcription from RNA polymerase III promoter
Parent terms: is a regulation of transcription by RNA polymerase III; is a positive regulation of DNA-templated transcription
Regulates: positively regulates transcription by RNA polymerase III
Aspect: biological process
Evidence codes: IBA biological aspect of ancestor

Genes annotated directly (1):
- vep-1 (Myb-like domain-containing protein): involved in, IBA
